# B3GAT3

Organism: Homo sapiens
Source: Harmonizome dataset Pathway Commons Protein-Protein Interactions
Set type: interacting protein
Association: protein-protein associations from low-throughput or high-throughput protein-protein interaction data
Measurement: association by data aggregation

beta-1,3-glucuronyltransferase 3. The protein encoded by this gene is a member of the glucuronyltransferase gene family, enzymes that exhibit strict acceptor specificity, recognizing nonreducing terminal sugars and their anomeric linkages. This gene product catalyzes the formation of the glycosaminoglycan-protein linkage by way of a glucuronyl transfer reaction in the final step of the biosynthesis of the linkage region of proteoglycans. A pseudogene of this gene has been identified on chromosome 3. [provided by RefSeq, Dec 2013] (NCBI Entrez Gene Database, 26229)

Genes (218):
NIPSNAP1 SAR1A SDC4 NCAN AGPS HSPG2 ARL1 PLEK2 DUSP23 CYTH2 AIP KIF5B GPC6 HADHB TMOD3 HLA-A RALB ACP1 ARF6 BZW2 DYNC1H1 SSRP1 TMEM109 PKN2 RAB11A
COPB1 CNOT9 CAPZB ARCN1 TFRC RAC2 AHNAK SRP9 EPCAM RANBP1 GPC5 LLGL2 VPS51 LGALS3 MYO18A SLC25A3 LRPPRC RPN1 CDH1 NIPSNAP2 CSE1L TAGLN2 CHMP4B ACADVL SLC25A5
CLIC1 ETHE1 RALA VCAN RAB6A ITGA6 ADD3 NSF GCN1 AP2B1 MYH9 CNN2 CYTH1 CPT1A G3BP1 CAPZA1 CHMP2A REPS1 CUL3 CSPG5 PDZD8 NUDT4 SEPTIN9 ACTB TLN1
GAPDH CTNND1 SEPTIN11 GPC2 UBC SDC3 CYFIP1 SPTBN1 FANCI PHLDB1 DTYMK ARF3 PHGDH AP3S1 PTGES2 XPO7 SFXN1 SRP72 HADHA SCP2 PLLP UCK2 PITPNB SNX5 CD9
PFKP FASN POTEE TMEM33 FNTA LRRC59 BCAN PKM SARNP ATP1A1 ITGB1 MARCKSL1 TTC39B SDC2 SEPTIN2 NAA15 STXBP5 DYNC1I2 DCN COPA NSDHL COPB2 TMOD2 DRG1 CFL1
GPC1 CYTH3 SQOR ARHGAP8 XPO1 LBR ALDH1B1 HLA-H ACBD5 HSD17B4 PDS5A DSTN EHD4 HLA-B SRPK1 NTPCR HSDL2 PLS1 LGALS4 SDC1 CTNNB1 SRP54 TSPAN8 FAR2 TPM3
E2F1 PFKL ACSL3 SEC22B G6PD SPTAN1 ZC3H15 HNRNPD BZW1 PPP1CA UBE2N STARD10 ESYT1 PTPN9 BGN PGAM1 MAPK1 PHB1 SNAPIN TPD52 FDFT1 MYH14 SGPL1 RABL6 SEPTIN7
DIAPH1 AP1B1 MX1 RHEB ADAP1 EHD1 TBC1D4 TRIM28 DNM2 ACSL5 RRAS DYNC1LI2 ECPAS EPB41L2 VSNL1 ADD1 ARHGAP1 CSPG4 ITGB4 GPC3 MYO1E SCCPDH KRAS GNPAT SLC25A24
LDHA ARF4 AGRN AKT1 ARF5 RAN SLC25A1 PIGS CDK1 CLTC KPNB1 TPD52L2 IQGAP1 RPN2 VTA1 GPC4 NACA ERAP1

Link: http://www.ncbi.nlm.nih.gov/gene/26229
